MCF7
Homo sapiens, Harmonizome dataset COSMIC Cell Line Gene CNV Profiles

A immortal human breast-derived cell line cell that has the characteristics: Human cell line derived from breast adenocarcinoma. TKG0479 (Deposited from Tohoku Univ.). (Cell Line Ontology, CLO_0050868)

Set type: cell line
Association: gene-cell line associations by copy number variation of gene across cell lines
Measurement: copy number variation by microarray

High copy number (64):
- GABPB1 (GA binding protein transcription factor subunit beta 1)
- FGF7 (fibroblast growth factor 7)
- GABPB1-IT1 (GABPB1 intronic transcript)
- DTWD1 (DTW motif tRNA-uridine aminocarboxypropyltransferase 1)
- FAM227B (family with sequence similarity 227 member B)
- HDC (histidine decarboxylase)
- PSMD6-AS2 (PSMD6 antisense RNA 2)
- PSMD6 (proteasome 26S subunit, non-ATPase 6)
- ATXN7 (ataxin 7)
- PRICKLE2 (prickle planar cell polarity protein 2)
- PRICKLE2-AS1 (PRICKLE2 antisense RNA 1)
- PRICKLE2-AS3 (PRICKLE2 antisense RNA 3)
- PRICKLE2-AS2 (PRICKLE2 antisense RNA 2)
- PECAM1 (platelet and endothelial cell adhesion molecule 1)
- PRMT6 (protein arginine methyltransferase 6)
- NTNG1 (netrin G1)
- SKA2 (spindle and kinetochore associated complex subunit 2)
- TUBD1 (tubulin delta 1)
- TRIM37 (tripartite motif containing 37)
- MIR21 (microRNA 21)
- PPM1E (protein phosphatase, Mg2+/Mn2+ dependent 1E)
- CA4 (carbonic anhydrase 4)
- RPS6KB1 (ribosomal protein S6 kinase B1)
- TEX14 (testis expressed 14, intercellular bridge forming factor)
- LOC653653
- RNFT1 (ring finger protein, transmembrane 1)
- RAD51C (RAD51 paralog C)
- MIR4737 (microRNA 4737)
- INTS2 (integrator complex subunit 2)
- TBC1D3P1-DHX40P1 (TBC1D3P1-DHX40P1 readthrough, transcribed pseudogene)
- HEATR6 (HEAT repeat containing 6)
- NACA2 (nascent polypeptide associated complex subunit alpha 2)
- TBX4 (T-box transcription factor 4)
- LINC02875 (long independently transcribed non-coding RNA 2875)
- TBX2 (T-box transcription factor 2)
- CHCT1 (CHD1 helical C-terminal domain containing 1)
- PPM1D (protein phosphatase, Mg2+/Mn2+ dependent 1D)
- BMP7 (bone morphogenetic protein 7)
- BRIP1 (BRCA1 interacting DNA helicase 1)
- APPBP2 (amyloid beta precursor protein binding protein 2)
- USP32 (ubiquitin specific peptidase 32)
- BCAS3 (BCAS3 microtubule associated cell migration factor)
- NCOA3 (nuclear receptor coactivator 3)
- ZMYND8 (zinc finger MYND-type containing 8)
- LOC100131496 (uncharacterized LOC100131496)
- EYA2 (EYA transcriptional coactivator and phosphatase 2)
- SULF2 (sulfatase 2)
- BCAS4 (breast carcinoma amplified sequence 4)
- PARD6B (par-6 family cell polarity regulator beta)
- RIPOR3 (RIPOR family member 3)
- DOK5 (docking protein 5)
- MIR4756 (microRNA 4756)
- CYP24A1 (cytochrome P450 family 24 subfamily A member 1)
- SUMO1P1 (SUMO1 pseudogene 1)
- BCAS1 (brain enriched myelin associated protein 1)
- PFDN4 (prefoldin subunit 4)
- ZNF217 (zinc finger protein 217)
- SLC27A2 (solute carrier family 27 member 2)
- ATP8B4 (ATPase phospholipid transporting 8B4 (putative))
- MIR548A2 (microRNA 548a-2)
- ADAMTS9-AS2 (ADAMTS9 antisense RNA 2)
- ADAMTS9 (ADAM metallopeptidase with thrombospondin type 1 motif 9)
- VMP1 (vacuole membrane protein 1)
- SCARNA20 (small Cajal body-specific RNA 20)

Low copy number (1):
- LINC00290 (long independently transcribed non-coding RNA 290)
